# Glial cells, Brain

Organism: Mus musculus
Source: singleCellBase
Tissue: Brain

Markers, PMID 30320766 (1):
- Gdf10 (growth differentiation factor 10)

Markers, PMID 30982771 (1):
- Mki67 (antigen identified by monoclonal antibody Ki 67)

Subtypes: Bergmann glia cells; Intermediate glial progenitor cells
Papers: Single-cell isoform RNA sequencing characterizes isoforms in thousands of cerebellar cells | Single-Cell Transcriptomics Uncovers Glial Progenitor Diversity and Cell Fate Determinants during Development and Gliomagenesis
